microRNA set: NONHSAG011293
Species: Homo sapiens
Database: miEAA, NPInter mature

microRNAs (18):
hsa-miR-133b hsa-miR-135b-5p hsa-miR-212-5p hsa-miR-219a-5p hsa-miR-296-3p hsa-miR-302a-3p hsa-miR-302b-3p hsa-miR-302d-3p hsa-miR-302e hsa-miR-362-5p hsa-miR-372-3p hsa-miR-373-3p hsa-miR-491-3p hsa-miR-520a-5p hsa-miR-520b-3p hsa-miR-520c-3p hsa-miR-520d-5p hsa-miR-520e-3p
